Organism: Homo sapiens
Source: Probes & Drugs

Targets (8):
- KCNK3 (potassium two pore domain channel subfamily K member 3): biochemical pActivity 5.5
- FFP: biochemical pActivity 4.6
- KCNK9 (potassium two pore domain channel subfamily K member 9): cellular pActivity 6.38
- RORC (RAR related orphan receptor C): biochemical pActivity 5.55
- GAA (alpha glucosidase): biochemical pActivity 4.45
- PHKA2 (phosphorylase kinase regulatory subunit alpha 2): biochemical pActivity 4.9
- KDM4E (lysine demethylase 4E): biochemical pActivity 4.4
- ALDH1A1 (aldehyde dehydrogenase 1 family member A1): biochemical pActivity 4.85

Compound: PD032532
